regulation of muscle organ development (GO:0048634)
Homo sapiens, miEAA, GO Annotations indirect mature

microRNAs (4):
- hsa-miR-155-5p
- hsa-miR-9-3p
- hsa-let-7i-5p
- hsa-miR-335-5p
